glutamate receptor signaling pathway
Mus musculus, Gene Ontology annotations

The series of molecular signals initiated by the binding of glutamate to its receptor on the surface of a target cell, and ending with the regulation of a downstream cellular process, e.g. transcription.

Identifier: GO:0007215
Synonyms: glutamate signaling pathway; glutamate signalling pathway
Parent terms: is a cell surface receptor signaling pathway
Child terms with annotated genes: G protein-coupled glutamate receptor signaling pathway (17); ionotropic glutamate receptor signaling pathway (34)
Aspect: biological process
Evidence codes: IBA biological aspect of ancestor; IDA direct assay; IEA electronic annotation; IMP mutant phenotype; ISO sequence orthology; ISS sequence or structural similarity

Genes annotated directly (11):
- Fmr1 (fragile X messenger ribonucleoprotein 1): involved in, IMP PMID:11438589; IMP PMID:17417632; IDA PMID:18539120; ISS; 2 more
- Gnaq (guanine nucleotide binding protein, alpha q polypeptide): acts upstream of or within, IMP PMID:11438569 | involved in, IBA
- Grik2 (glutamate receptor, ionotropic, kainate 2 (beta 2)): involved in, IEA; ISO
- Grik3 (glutamate receptor, ionotropic, kainate 3): involved in, IEA; ISO
- Grin2a (glutamate receptor, ionotropic, NMDA2A (epsilon 1)): involved in, IDA PMID:25645137
- Grm2 (glutamate receptor, metabotropic 2): involved in, ISO; IEA
- Kcnb1 (potassium voltage gated channel, Shab-related subfamily, member 1): involved in, ISS; ISO; IEA
- Ncstn (nicastrin): acts upstream of or within, IMP PMID:24889619
- Plcb1 (phospholipase C, beta 1): involved in, IMP PMID:11224545
- Slc1a1 (solute carrier family 1 (neuronal/epithelial high affinity glutamate transporter, system Xag), member 1): involved in, IMP PMID:29229708
- Sstr1 (somatostatin receptor 1): acts upstream of or within, IDA PMID:9166719

Shown not to apply (1):
- Gna11 (guanine nucleotide binding protein, alpha 11): acts upstream of or within, IMP PMID:11438569

Further genes annotated to more specific terms (45):
Shank1, Homer3, Nlgn1, Nrxn1, Gm527, Grid2ip, Gria4, Gria3, Fyn, Camk2a, Grm1, Grm5, Grid2, Grin2c, Grm6, Ptk2b, Grid1, Grm8, Dlg4, Adrb2, Cln3, Grik5, Grik1, Grm4, Grm3,
Grin3b, App, Plp1, Cdk5r1, Grm7, Homer1, Gria1, Mef2c, Grik4, Trpm1, Rasd1, Grin1, Grin2b, Grin2d, Cpeb4, Homer2, Gria2, Atp1a3, Grin3a, Ptger1
